basolateral plasma membrane
Homo sapiens, Harmonizome dataset COMPARTMENTS Curated Protein Localization Evidence Scores

The region of the plasma membrane that includes the basal end and sides of the cell. Often used in reference to animal polarized epithelial membranes, where the basal membrane is the part attached to the extracellular matrix, or in plant cells, where the basal membrane is defined with respect to the zygotic axis. (Gene Ontology, GO_0016323)

Set type: cellular component
Association: protein-cellular component associations by integrating evidence from manual literature curation
Measurement: association by literature curation

Genes (165):
AQP1, ERBIN, LDLRAP1, MYO1A, MEGF10, DLG1, MYO1C, BEST1, AQP3, PDZD11, SLC22A9, SLC22A8, TJP1, MET, IL6R, CLCA2, MLC1, CFTR, CHRM3, SLC7A8, RHBG, C5AR1, C5AR2, OSCP1, AJAP1,
B4GALT1, FRMPD2, KCNJ4, CEACAM5, SLC4A4, TF, SLC23A2, ANK3, DSTYK, SLC26A6, ANK2, ATP7A, ANK1, CLDN19, SLCO1B3, SLC4A1, UMOD, SLC22A6, SLC29A1, SLC29A2, NOD1, RHCG, KCNQ4, MUC20, DST,
EPCAM, CXADR, TEK, MAP7, BSND, STX2, NKD2, STX4, EGFR, SLC26A7, SLC16A10, RAB17, ENPP1, ERBB2, SHROOM4, ERBB3, TRPC4, ERBB4, SLC4A11, HEPH, ATP6V1B1, MARVELD2, PKD1, CADM1, CDH17,
SLC40A1, KCNQ1, CAV1, TGFA, SLC12A6, NAIP, CNNM2, DISP1, CD34, LPO, TACSTD2, EZR, ADRA2A, TLR9, PDGFB, PKD2, PTH1R, GPIHBP1, JUP, ANXA13, SLC4A10, SLC9A1, P2RY4, P2RY1, STXBP3,
CD46, ATP12A, CD300LG, CD44, STK39, SLC2A1, CLDN4, CLDN7, CLDN8, S100G, SLC10A1, SLC12A2, BMPR2, SLC22A1, TRPC1, HSP90AB1, ITGA3, AQP4, AQP5, AQP2, AQP9, ADORA1, CTNNA2, SLC13A5, AP2A1,
ITGA9, SLC27A5, PALM, ADAM9, ITGA6, DAG1, SLC22A2, SCRIB, SLC4A2, ITGB4, LIN7A, KCNN4, P2RY12, CDH16, KCNJ10, SLC8A1, ARRB2, SLC23A1, CTNNB1, ATP1B1, MSN, MTTP, ARRB1, VANGL2, SLC26A5,
CDH1, ST14, SLC39A5, CA2, SLC34A1, SLC22A5, CASK, NUMB, FXYD2, ATP1A1, DSP, CA11, HPGD, CA9, ABCC4
